microRNA set: mesenchymal to epithelial transition involved in metanephric renal vesicle formation (GO:0072285)
Species: Homo sapiens
Database: miEAA, GO Annotations indirect mature

microRNAs (7):
- hsa-miR-331-3p
- hsa-miR-324-5p
- hsa-miR-338-3p
- hsa-miR-326
- hsa-miR-20a-3p
- hsa-miR-218-5p
- hsa-miR-125b-5p
